Organism: Caenorhabditis elegans
Source: Alliance of Genome Resources disease annotations
Evidence codes: IEA electronic annotation

Associated genes (1):
- tbc-7 (Rab-GAP TBC domain-containing protein;TLDc domain-containing protein): implicated via orthology, IEA based on TBC1D24 (Hsa), sky (Dme)

Disease: Rolandic epilepsy-paroxysmal exercise-induced dystonia-writer's cramp syndrome
An infancy electroclinical syndrome characterized by onset of focal seizures in infancy and exercise-induced dystonia in childhood that has material basis in homozygous or compound heterozygous mutation in the TBC1D24 gene on chromosome 16p13.3.
Identifier: DOID:0111645
Synonyms: EPRPDC; RE-PED-WC; Rolandic epilepsy, with paroxysmal exercise-induced dystonia and writer's cramp; Rolandic-type focal motor epilepsy and exercise-induced dystonia
Parent terms: is a infancy electroclinical syndrome; is a autosomal recessive disease; is a benign epilepsy with centrotemporal spikes; is a dystonia
